gga-miR-1658-5p
Gallus gallus, miRDB v6.0

Method: targets predicted by MirTarget, scored from 50 to 100; a score above 80 is most likely real

Predicted targets, score 80 to 90 (43):
STC1, DIPK2A, RRAS, DDX47, ARHGAP5, TMEM159, SLC46A1, PLCH2, TMEM106B, HPCAL1, KHDRBS3, MBD3, CREB1, PLA2G4A, MPZL3, GPR12, HMGB1, NYX, C8orf59, TBC1D7, PHTF2, SPTBN1, SYNCRIP, SGIP1, RBL1,
WFS1, HIPK3, DCUN1D2, MAPK8, THAP10, UNC119, B3GAT2, PIK3C3, LOC418303, NUDCD1, AFF4, TAF4B, IRF2BP2, CCSER1, P2RY14, N4BP2, SESTD1, EPAS1

Predicted targets, score 90 to 100 (11):
HIF1A EGFLAM RAB12 ITGA9 GCNT7 ZNF521 SLC25A19 WWC1 TLCD4 AP3B1 GLS2

Transcript models since retired from RefSeq, score 80 or more (40):
XM_004936550, XM_004937046, XM_015276024, XM_015276549, XM_015277897, XM_015277899, XM_015286180, XM_015286742, XM_015289372, XM_015289373, XM_015289564, XM_015290563, XM_015290564, XM_015290565, XM_015290567, XM_015290569, XM_015290570, XM_015290629, XM_015291102, XM_015291103, XM_015291104, XM_015291105, XM_015291107, XM_015291110, XM_015291111,
XM_015291112, XM_015293591, XM_015294063, XM_015297596, XM_015297598, XM_015297602, XM_015297607, XM_015297617, XM_015297628, XM_015297639, XM_015297646, XM_015297649, XM_015297657, XM_015297661, XM_015297663
